Organism: Sus scrofa
Source: Gene Ontology annotations
Aspect: biological process
Evidence codes: IEA electronic annotation

Genes annotated directly (3):
- TSPAN15 (tetraspanin 15): involved in, IEA
- TSPAN17 (tetraspanin 17): involved in, IEA
- TSPAN5 (tetraspanin 5): involved in, IEA

Further genes annotated to more specific terms (16):
ADAM8, ADRA2A, APOE, IFNG, IL10, LOC110261265, NRDC, PACSIN3, PTPN3, SNX33, SNX9, TIMP1, TIMP3, TIMP4, TNF, TNFRSF1B

GO term: regulation of membrane protein ectodomain proteolysis
Any process that modulates the frequency, rate or extent of the proteolytic cleavage of transmembrane proteins and release of their ectodomain (extracellular domain).
Identifier: GO:0051043
Parent terms: is a regulation of proteolysis; is a regulation of protein catabolic process
Regulates: regulates membrane protein ectodomain proteolysis
Child terms with annotated genes: positive regulation of membrane protein ectodomain proteolysis (10); negative regulation of membrane protein ectodomain proteolysis (6)
